Organism: Homo sapiens
Source: Enrichr library GO Biological Process 2026
Set type: genes annotated to a Gene Ontology biological process
Resource: http://www.geneontology.org/

Genes (317):
WLS, CTTN, RAB31, SNX7, IFT22, MVP, RAB22A, CTAGE1, TMED7, VAMP2, PDCD6, RILP, ZDHHC17, TMED1, SNX9, GGA1, STX12, SCFD2, PDIA4, MYO6, RAB29, FAM91A1, ROMO1, B2M, SNX1,
HFE, SNAPIN, ARL5C, LAPTM5, ARL4A, TANGO6, CTSA, OPTN, LIN7B, TOM1, PHAF1, CALCRL, UNC93B1, SCAMP2, COPZ2, ANK3, RAB34, PARP4, TMEM258, NPM1, VMP1, SLU7, TVP23A, RAB10, SEC23IP,
HSPA9, GNAS, RUFY1, DNAJC27, CLTC, RAMP1, TMED2, ARF1, SAR1A, RIC1, SIL1, RAB35, GRPEL2, ARFGAP3, ARL14, TMED5, VIPAS39, LRP1B, AP2A1, NEURL1B, SNX31, RAB7A, VLDLR, RAB5C, STX1B,
ERP29, TLK1, CANX, APOE, SCFD1, RAB23, STX8, RAB6B, TANGO2, VPS26B, FGG, TMED9, SNX33, GOLGA7, NAPB, GGA3, CASK, RD3, HIP1, RCN3, MTTP, RAB20, APPBP2, SCG5, AFM,
ARFRP1, PAM16, LRP2, STXBP3, ARL4C, LRP1, ASPSCR1, STX1A, UNC119, RAB19, RABL2B, TMED6, ARL6IP5, STX4, TEP1, ARL5A, CHMP2B, REP15, OLFM2, CLSTN3, VPS33A, HIKESHI, SNX8, SNX13, RAB24,
TMED10, DNAJC19, TIMM50, NECAB3, CENPF, VPS26C, TIMM23, STX2, STX19, RABL3, KIF13A, SYNDIG1, TMEM167A, COPG1, ABCA12, PREPL, TVP23B, TRIM23, GOLGA4, SNX15, GCC2, CHMP1B, NDC1, CHMP3, CHMP2A,
RAB3GAP2, ARFIP2, TMED4, HSP90B1, SNX18, RPGR, STX3, LIN7A, KIF3B, IFT27, RAMP3, WDR11, MACF1, ARCN1, GPLD1, SNX27, C17orf75, ARL11, VAMP5, TFRC, SYNRG, STX7, SNX30, RAB11FIP3, ARRDC4,
LOC107984156, COPZ1, ARL1, COPG2, RAB5B, PICK1, TSNARE1, ARF4, CLU, RAB41, BBS2, SAR1B, STEAP3, RAB21, GPIHBP1, ARL6, KIF3A, CD3G, RAB14, AMN, TIMM21, RAB43, STX17, TVP23C, VPS26A,
CTAGE4, MIA2, SYS1, NAPG, LRSAM1, SPTBN1, STX5, AP3D1, SCAMP1, STX16, GSDMD, BLZF1, PREB, RAB17, PPT1, PPY, DNM2, MON1A, RAB26, TBC1D13, MIA3, CD36, APBA1, EHD1, SNX4,
SEC13, HDAC6, ABCA1, MCOLN1, ARHGAP1, DNAJC15, TIMM44, CTAGE15, VPS45, RAB5A, CLTB, GRPEL1, LTBP2, ARFIP1, LIN7C, NGFR, STX6, RAB11B, AP3B1, BBS1, RAB32, TFR2, STX11, CRLF1, SNX6,
RABL2A, APOB, CD74, SEL1L, ARL5B, TMED3, RAB11A, NEGR1, CTAGE6, LAMP2, STX10, CTAGE9, RAB1B, SCG2, RAB28, GOLPH3L, TIMM17A, AP4M1, CTAGE8, LMTK2, ZG16, LMAN2L, RAMP2, ARF3, HERC2,
TIMM17B, SNX17, COPB2, GGA2, ACD, ARL4D, DENND10, RAB6D, RAB38, PRF1, STXBP1, UNC119B, COG7, RAB18, COPA, STXBP2, ARF5, ARF6, USO1, CMTM6, GOLPH3, PRKCB, NEURL3, RAB6C, CEP290,
YWHAH, MYH9, NAPA, ARRDC1, NSF, EIF2D, CHMP1A, RAB6A, ARHGEF2, SVBP, ABCG1, VPS33B, SURF4, IL10RA, RAB1A, KRT18, ARL17A

Gene set: Protein Transport (GO:0015031)
